Organism: Mus musculus
Source: Enrichr library MGI Mammalian Phenotype 2017
Set type: genes associated with a phenotype

Genes (47):
- Acvr2a (activin receptor IIA)
- Adrm1 (adhesion regulating molecule 1 26S proteasome ubiquitin receptor)
- Afp (alpha fetoprotein)
- Apc (APC, WNT signaling pathway regulator)
- Arid5b (AT-rich interaction domain 5B)
- Cacna2d2 (calcium channel, voltage-dependent, alpha 2/delta subunit 2)
- Cacnb4 (calcium channel, voltage-dependent, beta 4 subunit)
- Camk4 (calcium/calmodulin-dependent protein kinase IV)
- Cdk2 (cyclin dependent kinase 2)
- Cdkn1b (cyclin dependent kinase inhibitor 1B)
- Cebpb (CCAAT/enhancer binding protein beta)
- Crtc1 (CREB regulated transcription coactivator 1)
- Cyp11b1 (cytochrome P450, family 11, subfamily b, polypeptide 1)
- Cyp19a1 (cytochrome P450, family 19, subfamily a, polypeptide 1)
- Cyp27b1 (cytochrome P450, family 27, subfamily b, polypeptide 1)
- Ddr2 (discoidin domain receptor family, member 2)
- Egr1 (early growth response 1)
- Esr1 (estrogen receptor 1 (alpha))
- Ewsr1 (Ewing sarcoma breakpoint region 1)
- Fancc (Fanconi anemia, complementation group C)
- Fshb (follicle stimulating hormone beta)
- Fshr (follicle stimulating hormone receptor)
- Fzd4 (frizzled class receptor 4)
- Gja1 (gap junction protein, alpha 1)
- Gnrhr (gonadotropin releasing hormone receptor)
- Hsf2 (heat shock factor 2)
- Irs2 (insulin receptor substrate 2)
- Kiss1 (KiSS-1 metastasis-suppressor)
- Kiss1r (KISS1 receptor)
- Lats1 (large tumor suppressor)
- Lep (leptin)
- Lhb (luteinizing hormone beta)
- Lhcgr (luteinizing hormone/choriogonadotropin receptor)
- Nhlh2 (nescient helix loop helix 2)
- Npc1 (NPC intracellular cholesterol transporter 1)
- Npr2 (natriuretic peptide receptor 2)
- Pcyt1b (phosphate cytidylyltransferase 1, choline, beta isoform)
- Ggt1 (gamma-glutamyltransferase 1)
- Pgr (progesterone receptor)
- Prokr2 (prokineticin receptor 2)
- Prop1 (paired like homeodomain factor 1)
- Ptgs2 (prostaglandin-endoperoxide synthase 2)
- Rad51c (RAD51 paralog C)
- Sgpl1 (sphingosine phosphate lyase 1)
- Sirt1 (sirtuin 1)
- Star (steroidogenic acute regulatory protein)
- Tac2 (tachykinin 2)

Set: MP:0001134 absent corpus luteum
